Mannose
Homo sapiens, Harmonizome dataset MW Enzyme Metabolite Associations

An aldohexose that is the C-2 epimer of glucose. (Chemical Entities of Biological Interest Ontology, CHEBI_37684)

Link: https://www.kegg.jp/entry/C00159
Set type: metabolite
Association: protein-metabolite associations from low-throughput or high-throughput metabolomics studies
Measurement: association by data aggregation

Genes (7):
- GLA (galactosidase alpha)
- HK1 (hexokinase 1)
- HK2 (hexokinase 2)
- HK3 (hexokinase 3)
- MAN1A1 (mannosidase alpha class 1A member 1)
- MAN1A2 (mannosidase alpha class 1A member 2)
- MAN1B1 (mannosidase alpha class 1B member 1)
